# MYRF (myelin regulatory factor)

Organism: Homo sapiens
Source: ChEA3 tissue library, muscle
Content: genes co-expressed with the factor in samples of this tissue

Co-expressed genes (299):
MGAT3, HAPLN4, CCDC183, SPTBN2, CPXM1, TMEM185A, KB-1269D1.8, CRB2, NXPH2, PLPPR3, VANGL2, LPAR2, FGFR3, CDH3, GPR143, KRT8, ITM2C, COL18A1, NYNRIN, GPRIN2, SMO, MEX3A, ISYNA1, ARID3A, HAND1,
APOE, TMEM125, NECTIN2, UNC5C, PCDHAC2, COL2A1, IGF2BP1, MACROH2A2, LRRTM1, FRAS1, PAK4, AGRN, NINL, CES5AP1, SSBP3, GATA4, GATA5, EZR, FBN3, PLEKHG4B, PCDHB2, ASPG, TMEM151A, FAM171A1, MDFI,
NELL1, CSRP2, SACK1H, PCDHA11, ZNF702P, MDK, QPRT, LGI2, GRIK1, B4GALNT4, LRP2, IGSF3, IFNL4, KNDC1, DDR1, LRFN1, EFNB2, SYNGAP1, TMEM235, PBX2, DIPK1B, CPSF1, PCDHGB6, HIC2, SALL2,
PHF24, CGNL1, PTPRD, SMAD6, SLC22A17, COL4A6, PHC1, PRKCZ, SHC2, MARCKSL1, TYRO3, UPK3B, CYTH2, NME4, LAMA5, LLGL2, GALNT8, COL4A5, FIGNL2, EPOR, PTH1R, STK26, KIRREL2, KCNN2, ERVV-2,
PLD3, PCDH7, SLC25A6, TMEM141, FGFR2, CDH2, GRIP1, STX3, RNASEH1P1, SRC, ELFN1, SOX12, MEIS3P2, FRMD4B, LIMD2, ISL1, PNMA3, LRATD2, SPINDOC, TMEFF1, EFNA1, PACS1, TRIM24, NCCRP1, CERS4,
NSUN7, LRRN2, DSC2, DCHS1, EMILIN2, SERTM1, DMRTC1B, RP11-350D17.3, CENPVL1, RP11-141O19.1, ASIC4, COL9A3, WLS, SERPINE3, NISCH, ARID1A, RIMS3, RHPN2, IGLON5, LAMA1, GCK, LEPROTL1, ADGRL1, TMEM98, TEAD3,
DNAJC6, ZNF48, IPO5P1, TMEM88, PCDHA12, ZMYM3, MYCN, AJM1, PATZ1, ZCCHC3, ARHGAP42, DSG2, LLGL1, DCAF7, ZNF467, ASH2L, LRRC1, DSC3, AKIRIN1, CADM4, FBXL19, HNRNPA0, CHD4, KRT18, EFNA2,
EFNB3, JUP, AC012512.1, NOL4L, BAMBI, LRRN4, RNF44, TMEM200B, RAI1, HMGA2, ADGRG6, TLNRD1, NIPSNAP1, MAP3K1, CCNJL, SPINT2, HCN4, CENPVL3, JPH3, ZNF618, NKX2-6, STOX2, WDR6, TMEM132E, COL9A2,
TRIM28, TGIF2, RASL11B, F7, KCTD15, CLDN6, HAND2, CNMD, TTYH3, SGPL1, CDC42BPG, RPP25, AL034550.1, PARD6G, AFDN, ATXN7L3, CTSV, BCL9, SINHCAF, IGDCC3, TRH, REEP6, EPHB2, ARL5B, KLHDC8B,
STRN4, PI4KAP2, MIR1915HG, VASH1, ARMCX6, PMEL, HSD17B14, SUCO, GYG2, IGF1R, TMC6, TEAD2, CMTM3, UNC5B, PLEKHG3, UGT3A2, APLP1, KIF26B, TDRP, ZBTB12, FOXP4, NLGN3, NHERF1, PRRC2B, ANXA8,
USP11, EPS8L1, HYOU1, PCDHB15, SLC27A3, WWC1, BCRP3, GATA6, DLG3, SYT10, BCAR1, NID2, EDNRA, ATXN7L3B, FSCN1, CACFD1, JPH4, FZD8, SARAF, AMHR2, PLEKHG2, ENTPD4, ATP7B, FREM1, LINGO1,
NAALAD2, C2CD4C, OGDHL, COQ8B, SHROOM2, SOX4, PPP1R26, KLHDC8A, KCNIP4, PLEKHA8, SNCAIP, PTPRF, DMRTC1, MAGED2, GDF6, ATP1A1, KIRREL1, CRISPLD1, ST6GALNAC3, ENTREP2, CNPY3, CTPS2, SIPA1L2, GPR158
